# mitochondrial electron transport, ubiquinol to cytochrome c

Organism: Danio rerio
Source: ZFIN single-gene phenotypes, by affected structure or process
Aspect: biological process

The transfer of electrons from ubiquinol to cytochrome c that occurs during oxidative phosphorylation, mediated by the multisubunit enzyme known as complex III.

Genes whose perturbation gives this phenotype (2):
- pink1 (PTEN induced kinase 1): (decreased rate) pink1<sh397/sh397> ZDB-PUB-130923-1
- mto1 (mitochondrial tRNA translation optimization 1): (decreased occurrence) mto1<zf3385/+> (AB) ZDB-PUB-210410-11; (decreased occurrence) mto1<zf3385/zf3385> (AB) ZDB-PUB-210410-11

Identifier: GO:0006122
Parent terms: is a aerobic electron transport chain; part of mitochondrial ATP synthesis coupled electron transport
